Organism: Homo sapiens
Source: CellMarker 2.0
Tissue: Tonsil
Condition: normal

Marker genes (4):
- CD69 (CD69 molecule): experiment (PMID 34531866)
- CXCR5 (C-X-C motif chemokine receptor 5): experiment (PMID 34531866)
- HLADR: experiment (PMID 34531866)
- IL2RA (interleukin 2 receptor subunit alpha): reported as CD25; experiment (PMID 34531866)

Cell type: CD4+ T cell, Tonsil
Cell Ontology: CL:0000624
Papers: The Effect of JAK1/2 Inhibitors on HIV Reservoir Using Primary Lymphoid Cell Model of HIV Latency. Frontiers in immunology 2021 (PMID 34531866)
